GO term: D-sorbitol metabolic process
Species: Mus musculus
Database: Gene Ontology annotations
Description: The chemical reactions and pathways involving sorbitol (D-glucitol), one of the ten stereoisomeric hexitols. It can be derived from glucose by reduction of the aldehyde group.
Identifier: GO:0006060
Synonyms: sorbitol metabolism
Parent terms: is a hexitol metabolic process
Child terms with annotated genes: D-sorbitol catabolic process (1)
Aspect: biological process
Evidence codes: IDA direct assay; IEA electronic annotation; ISO sequence orthology; ISS sequence or structural similarity

Genes annotated directly (2):
- Sord (sorbitol dehydrogenase): acts upstream of or within, IDA PMID:6626150; IDA PMID:722274
- Akr1b1 (aldo-keto reductase family 1 member B): involved in, ISS; IEA; ISO
